Organism: Homo sapiens
Source: Enrichr library DisGeNET
Set type: genes associated with a disease
Resource: https://www.disgenet.org

Genes (75):
ACP5, HSPG2, COMP, RUNX2, FGFR1, GLB1, SFRP4, RSPRY1, PTH1R, PLOD2, KLHL7, COL2A1, DDR2, SERPINH1, ALPL, LTBP3, B3GALT6, COL11A2, RMRP, GORAB, DYM, COL9A2, WNT1, COL9A1, GALNS,
SMARCAL1, BMP1, DDRGK1, SLC26A2, LRP5, FGFR3, AGA, KCNJ8, KIF22, PLOD3, ADA, ABCC9, ATP7A, BGN, NANS, SLC29A3, CANT1, PCYT1A, GPX4, SMAD4, COL10A1, RNU4ATAC, COL1A2, SLC39A13, COL11A1,
HDAC6, SEC24D, IFITM5, TRAPPC2, FLNA, P3H1, FKBP10, MMP13, TAPT1, EXTL3, RAB33B, COL1A1, OCRL, CCN6, EIF2AK3, ASXL1, LBR, COL9A3, CFAP410, XYLT2, ACAN, MATN3, PAPSS2, TRPV4, GUSB

Gene set: Platyspondyly
